nuclear type mitochondrial complex I deficiency 29
Homo sapiens, Rat Genome Database disease ontology annotations

A nuclear type mitochondrial complex I deficiency that has material basis in homozygous or compound heterozygous mutation in the TMEM126B gene on chromosome 11q14.1.

Identifier: DOID:0112084
Synonyms: MC1DN29; TMEM126B-RELATED CONDITION
Parent terms: is a autosomal recessive disease; is a nuclear type mitochondrial complex I deficiency
Evidence codes: IAGP association of genotype and phenotype

Genes annotated directly (2):
- TMEM126B (transmembrane protein 126B): IAGP from ClinVar; IAGP from OMIM; IAGP from ClinVar PMID:17576681; 3 more
- IKZF5 (IKAROS family zinc finger 5): IAGP from ClinVar PMID:25741868
